# BL2295 (EDC4)

Organism: Homo sapiens
Source: Harmonizome dataset NURSA Protein Complexes
Set type: protein complex
Association: protein-protein complex associations by identification of protein in complex recovered using IP-MS
Measurement: protein complex by immuno-precipitation followed by mass spectrometry

Genes (166):
ACACA, ACTB, ACTG1, ACTG2, AHNAK, ALYREF, ANXA2, APOBEC2, ARF4, ARL1, C12orf43, C4A, C4B, CCT3, CCT4, CCT8, CEP131, CEP290, CLASP1, CLPTM1L, CLTCL1, COPZ1, CPSF6, CRMP1, CSF1R,
DBT, DCD, DCP1A, DDB1, DDX17, DDX39A, DDX3Y, DDX46, DDX5, DLAT, DLD, DLST, DSP, DYNC1H1, DYNC1I2, DYNC1LI2, EDC3, EDC4, EEF1A1, EEF1A2, EIF4A1, EIF4A3, ENO1, FEN1, FHL3,
FLNA, FTHL17, FUBP1, GAPDH, GCN1, GGA2, GTF2I, H2AZ2, HCFC1, HERC2, HNRNPK, HNRNPLL, HNRNPM, HNRNPU, HSP90AB1, HSPA1A, HSPA1B, HSPA1L, HSPA2, HSPA5, HSPA6, HSPA8, HSPB1, HSPD1, IGFBP3,
IK, JUP, KHSRP, KPNB1, LCE3C, LMNA, LOC100130705, LYZ, MAD1L1, MAN2A2, MATR3, MED17, MKI67, MYH9, NAT10, NDRG1, NELFB, NUMA1, NUP85, OCRL, OGDH, PARP1, PCBP1, PCBP2, PCMT1,
PCMTD1, PDCD7, PDHX, PHF8, POLR1C, PPIB, PRDX1, PRPF19, PTBP1, PTBP3, PUF60, PYROXD2, RAB11A, RAB14, RAB1A, RAB33B, RAB5B, RACGAP1, RAD50, RAVER1, RBBP4, RBMXL1, RFC2, RFC4, ROCK2,
RPL11, RPL12, RPL7, RPLP0, RPRD2, RPS14, RUVBL1, RUVBL2, S100A13, SAR1B, SBF1, SBF2, SEPTIN9, SF3B1, SFPQ, SHROOM3, SLX9, SNRNP200, SNRPD3, SRRM2, SUB1, SYMPK, TARDBP, TCOF1, TENM1,
TOP2A, TOP2B, TRIP13, TUBA1C, TUBA3E, TUBB, TUBB2A, TUBB3, TUBB4B, TUBB6, TUBB7P, TXN, U2AF1, WRNIP1, XRCC5, ZMAT2
